GO term: positive regulation of chemotaxis to cAMP by DIF-2
Species: Dictyostelium discoideum
Database: Gene Ontology annotations
Description: Any process that increases the rate, frequency, or extent of directed movement of a motile cell or organism up a concentration gradient of 3',5'-cAMP by the action of DIF-2. DIF-2 is a chlorinated alkylphenone.
Identifier: GO:0061128
Parent terms: is a regulation of positive chemotaxis to cAMP by DIF-2; is a positive regulation of positive chemotaxis to cAMP by chlorinated alkylphenone
Aspect: biological process
Evidence codes: IMP mutant phenotype

Genes annotated directly (3):
- dhkC (HisK family protein kinase): acts upstream of or within, IMP PMID:26919666
- rdeA (Hpt domain-containing protein): involved in, IMP PMID:26919666
- regA (cAMP phosphodiesterase): acts upstream of or within, IMP PMID:26919666
